embryonic supraesophageal neuromere
Drosophila melanogaster, Alliance of Genome Resources curated wild-type expression

Neuromere of the embryonic supraesophageal ganglion, anterior to the subesophageal ganglion.

Identifier: FBbt:00001062
Parent terms: is a embryonic neuromere; part of embryonic brain
Child terms with annotated genes: embryonic protocerebrum (15); embryonic deutocerebrum (8); embryonic tritocerebrum (5)

Genes expressed here (2):
- spas (spastin): (embryonic stage 13, RNA in situ) PMID:12908108
- Optix (optix): (embryonic stage, RNA in situ) PMID:10381573

Further genes annotated to more specific terms (19):
18w, btd, dac, dsf, ems, ey, eya, fuss, hth, lab, oc, Poxn, scro, so, sv, TfAP-2, tll, toy, vvl
